# small dorsal root ganglion

Organism: Mus musculus (genes given as human orthologs)
Source: Harmonizome dataset MPO Gene-Phenotype Associations
Set type: phenotype
Association: gene-phenotype associations from phenotyping studies of knockout mice
Measurement: association by various assays depending on phenotype

reduced size a group of sensory nerve cell bodies located on the dorsal spinal roots within the vertebral column (Mammalian Phenotype Ontology, MP_0000964)

Genes (20):
- BDNF (brain derived neurotrophic factor)
- CITED2 (Cbp/p300 interacting transactivator with ED-rich tail 2)
- DST (dystonin)
- ERBB3 (erb-b2 receptor tyrosine kinase 3)
- FKBP8 (FKBP prolyl isomerase 8)
- GDNF (glial cell derived neurotrophic factor)
- MYCN (MYCN proto-oncogene, bHLH transcription factor)
- NGF (nerve growth factor)
- NMNAT2 (nicotinamide nucleotide adenylyltransferase 2)
- NRG1 (neuregulin 1)
- NTF3 (neurotrophin 3)
- NTRK1 (neurotrophic receptor tyrosine kinase 1)
- NTRK2 (neurotrophic receptor tyrosine kinase 2)
- NTRK3 (neurotrophic receptor tyrosine kinase 3)
- POU4F1 (POU class 4 homeobox 1)
- RB1 (RB transcriptional corepressor 1)
- RUNX3 (RUNX family transcription factor 3)
- SHC2 (SHC adaptor protein 2)
- SOX10 (SRY-box transcription factor 10)
- VCL (vinculin)

Link: http://www.informatics.jax.org/searches/Phat.cgi?id=MP:0000964
